Organism: Homo sapiens
Source: Harmonizome dataset CTD Gene-Disease Associations
Set type: disease
Association: gene-disease associations by manual literature curation
Measurement: association by literature curation

Genes (10):
- MYH6 (myosin heavy chain 6)
- POMC (proopiomelanocortin)
- KCNH2 (potassium voltage-gated channel subfamily H member 2)
- CASP3 (caspase 3)
- SLC22A1 (solute carrier family 22 member 1)
- ADRB1 (adrenoceptor beta 1)
- ABCB1 (ATP binding cassette subfamily B member 1)
- HCN4 (hyperpolarization activated cyclic nucleotide gated potassium channel 4)
- CASP7 (caspase 7)
- SLC22A4 (solute carrier family 22 member 4)

Gene set: Sick Sinus Syndrome
Xref MGI. (Human Disease Ontology, DOID_13884)
Link: http://ctdbase.org/detail.go?type=disease&acc=MESH:D012804
